Gene list: GOMF_TRANSFERASE_ACTIVITY_TRANSFERRING_NITROGENOUS_GROUPS
Species: Mus musculus
Database: MSigDB 2026.2.Mm, GO molecular function
Description: transferase activity, transferring nitrogenous groups
Exact source: GO:0016769

Members (31):
- Mgat4a (mannoside acetylglucosaminyltransferase 4, isoenzyme A)
- Abat (4-aminobutyrate aminotransferase)
- Gfpt2 (glutamine fructose-6-phosphate transaminase 2)
- Blvrb (biliverdin reductase B)
- Gpaa1 (GPI anchor attachment protein 1)
- Got1 (glutamic-oxaloacetic transaminase 1, soluble)
- Agxt (alanine-glyoxylate aminotransferase)
- Gapdhrt2 (glyceraldehyde-3-phosphate dehydrogenase, retrotransposed 2)
- Accsl (1-aminocyclopropane-1-carboxylate synthase (inactive)-like)
- Tat (tyrosine aminotransferase)
- Bcat2 (branched chain aminotransferase 2, mitochondrial)
- Got1l1 (glutamic-oxaloacetic transaminase 1-like 1)
- Tgm2 (transglutaminase 2, C polypeptide)
- Aadat (aminoadipate aminotransferase)
- Cisd1 (CDGSH iron sulfur domain 1)
- Accs (1-aminocyclopropane-1-carboxylate synthase (inactive))
- Pigk (phosphatidylinositol glycan anchor biosynthesis, class K)
- Nos1 (nitric oxide synthase 1, neuronal)
- Bcat1 (branched chain aminotransferase 1, cytosolic)
- Oat (ornithine aminotransferase)
- Psat1 (phosphoserine aminotransferase 1)
- Kyat3 (kynurenine aminotransferase 3)
- Kyat1 (kynurenine aminotransferase 1)
- Pigu (phosphatidylinositol glycan anchor biosynthesis, class U)
- Gfpt1 (glutamine fructose-6-phosphate transaminase 1)
- Got2 (glutamatic-oxaloacetic transaminase 2, mitochondrial)
- Gpt (glutamic pyruvic transaminase, soluble)
- Gpt2 (glutamic pyruvate transaminase (alanine aminotransferase) 2)
- Gapdhrt (glyceraldehyde-3-phosphate dehydrogenase, retrotransposed)
- Gapdh (glyceraldehyde-3-phosphate dehydrogenase)
- Agxt2 (alanine-glyoxylate aminotransferase 2)
